Organism: Escherichia coli K-12
Source: Gene Ontology annotations
Aspect: biological process
Evidence codes: IBA biological aspect of ancestor; IEA electronic annotation

Genes annotated directly (1):
- tynA: involved in, IEA; IBA

Further genes annotated to more specific terms (45):
speD, eutA, eutP, puuP, ybiB, eutJ, puuD, feaB, puuC, eutS, eutK, patA, eutC, trpD, trpB, eutG, trpC, eutT, eutQ, pabB, puuE, eutR, puuR, eutN, speE,
eutL, sad, eutB, speA, patD, puuA, trpA, eutD, gss, speC, speG, trpE, puuB, pabA, yoeF, eutM, eutE, speB, eutH, astD

GO term: amine metabolic process
The chemical reactions and pathways involving any organic compound that is weakly basic in character and contains an amino or a substituted amino group. Amines are called primary, secondary, or tertiary according to whether one, two, or three carbon atoms are attached to the nitrogen atom.
Identifier: GO:0009308
Synonyms: amine metabolism; cellular amine metabolic process
Parent terms: is a metabolic process
Child terms with annotated genes: biogenic amine metabolic process (29); ethanolamine metabolic process (17); amine biosynthetic process (13); amine catabolic process (31)
